Organism: Homo sapiens
Source: miEAA, miRPathDB GO Biological process mature

microRNAs (2):
hsa-miR-92b-3p, hsa-miR-32-5p

microRNA set: branched-chain amino acid biosynthetic process
